base-excision repair
Aspergillus nidulans FGSC A4, Gene Ontology annotations

In base excision repair, an altered base is removed by a DNA glycosylase enzyme, followed by excision of the resulting sugar phosphate. The small gap left in the DNA helix is filled in by the sequential action of DNA polymerase and DNA ligase.

Identifier: GO:0006284
Synonyms: BER
Parent terms: is a DNA repair
Child terms with annotated genes: base-excision repair, AP site formation (6)
Aspect: biological process
Evidence codes: IBA biological aspect of ancestor; IEA electronic annotation

Genes annotated directly (3):
- ANIA_00604 (UV-endonuclease UVE-1): involved in, IBA; IEA
- ANIA_05751 (putative DNA 3'-phosphatase Tpp1): involved in, IBA; IEA
- ANIA_03629 (putative formamidopyrimidine-DNA glycosylase): involved in, IBA; IEA

Genes annotated directly: involved in, IEA (9):
- ANIA_00556 (MRX complex nuclease subunit)
- ANIA_06682 (8-oxoguanine glycosylase OGG1)
- ANIA_07435 (uracil-DNA glycosylase)
- fen1 (multifunctional nuclease RAD27)
- ANIA_10978 (endonuclease III domain-containing protein)
- ANIA_06069 (DNA ligase (ATP) CDC9)
- ANIA_03619 (MRX complex DNA-binding subunit)
- ANIA_10840 (endonuclease III domain-containing protein)
- alkA (DNA-3-methyladenine glycosylase II)

Genes annotated directly: involved in, IBA (4):
rad14 ANIA_06827 ANIA_04736 ANIA_03947

Further genes annotated to more specific terms (1):
ANIA_05479
